Organism: Homo sapiens
Source: ChEA3 tissue library, ovary
Content: genes co-expressed with the factor in samples of this tissue

Co-expressed genes (300):
TOMM5, FAM162A, NBDY, PARK7, ATP5PO, NDUFB6, MICOS10, TMEM258, TMA7, MRPS6, ATP5PF, MRPL20, SERTAD3, LAMTOR2, COX7A2, COX6A1, DPY30, NDUFC2, ATP5MJ, CIAO2B, CRIP1, PSMC4, NDUFA3, DGUOK, COX17,
SKP1, HSPE1, PDZD11, GNG5, ALG8, PSENEN, HIGD1A, TXNL1, CRIPT, SUMO1, NDUFA2, CMC1, NDUFA12, LZIC, DAD1, EIF3I, SMU1, NOP10, C11orf98, NEDD8, ECH1, DYNLL1, MRPL47, SNRPE, PTRHD1,
TPRKB, COX16, EIF1B, COMMD6, UQCR10, BEX3, SARNP, CFAP298, RP11-762I7.5, MLF1, SEM1, STMP1, OSER1, OST4, SMPDL3B, DNAJA1, RAE1, TZMP1, PSMA6, RPL39P5, B3GALT1, RNF181, TMEM35B, ATP5ME, SELENOK,
OCIAD2, NDUFB10, TCEAL9, COX14, RBX1, SLIRP, S100A13, SNAPIN, NDUFB3, DCTN3, HMGN3, TRMT112, SERTAD1, TSTD1, CCDC51, CREB3, ARL3, NAA20, PRDX5, MRPL39, CHMP5, SERF2, UBE2B, ATP6V1G1, MRPL22,
BRK1, DEDD, COMMD3, ERG28, CTSV, CUEDC2, FKBP2, POMP, COXFA4, CYSTM1, HDDC2, RPS16, SF3B6, C2orf76, RNF5, SNW1, UBE2N, TIMMDC1, ATP6V1F, DYNLT1, PPIC, UQCRQ, RBM4, SMDT1, S100A5,
PSMB2, SAP18, COPS9, IQCK, GABARAPL2, RP11-715J22.1, EID2, KGD4, COX7C, TMEM60, MRPL18, CLDND1, PSMD8, S100A10, TIMM23, SELENOV, UBE2V1, RPL34, ERGIC3, S100A2, HSD17B10, DMRT1, RPS16P8, NDUFV2, COA3,
TFPT, RAMAC, TIMM17A, HIKESHI, COX6B1, COX5B, SFT2D1, NDUFAF4, DYNLRB1, EIF3M, TMEM14A, SPCS2, ATP5IF1, MPC1, BANF1, THAP12P1, CDK2AP2, ISY1, MRPS21, PSMA2, SRP14, GPN1, RNF114, SMIM26, ARLN,
CDC42, HIGD2A, ANAPC11, LSM5, IER3IP1, VCF2, NDUFB2, RPS17P1, RP11-201K10.3, PSME1, NGDN, SMIM22, RPL34P31, PIN4, ATP5MK, RP11-1035H13.3, HSPE1-MOB4, SNU13, PSMD10, ELOB, ORMDL2, IFT52, LSM6, NCOR1P1, ZDHHC4,
GON7, CKLF, SEC22B, RPP21, GTF2A2, LCMT1, LYSET, RP4-781L3.1, TSG101, TBPL1, MAPK1IP1L, NDUFA1, TXNDC17, KRT10-AS1, SPCS1, SCNM1, DNAJC8, TIMM8B, ACP1, RTCB, POLR2K, MED21, DDOST, POLR2G, MORN2,
VTA1, CACYBP, RWDD2B, DSTN, VPS29, EMC3, TRPT1, SSBP1, SOD1, COX8A, UBE2L3, PTS, GOLGA7, FRG1, CUTA, LSM12, C14orf119, EAPP, RP11-115A15.2, CNOT9, IFTAP, ARF4, FKBP3, MRPL33, SSR2,
RPS3, RPL17-C18orf32, STX8, MRPL36, PSME2, APIP, PSMB1, BRIX1, PSMB6, S100A11, TMEM179B, PSMG2, WTAP, DPM1, DNAJC19, SDHB, CDC26, SNRPEP2, POP4, MRPS12, TMEM265, ROMO1, OSTC, COQ10B, LAMTOR3,
RP11-229M1.2, COMMD9, HAX1, ATP5F1E, POLR2H, COX7A2L, BEX2, AGTRAP, RBM8A, TSEN34, TIMM17B, PDHB, TMEM9B, HMCES, PPA2, H3P6, RP11-288E14.2, TMEM208, RPL15, RUVBL1, CCDC167, RPL22, SLC25A33, CLNS1A, PSMB5

Transcription factor: CAMTA1 (calmodulin binding transcription activator 1)
